nutrient uptake: decreased (L-histidine)
Saccharomyces cerevisiae S288C, Saccharomyces Genome Database phenotype annotations

Parent terms: is a nutrient uptake: decreased

Genes whose perturbation gives this phenotype (1):
- HIP1 (histidine permease): unspecified, classical genetics, high affinity histidine uptake reduced 10-fold relative to wild-type PMID:5447432
